# calcium ion homeostasis (GO:0055074)

Organism: Caenorhabditis elegans
Source: WormEnrichr library GO Biological Process AutoRIF
Set type: genes linked to the term through PubMed papers that mention both

Genes (14):
itr-1, slo-2, mec-4, gon-2, gtl-2, cnx-1, gtl-1, crt-1, nra-2, mec-10, F46C5.9, unc-68, clhm-1, pbo-4
